pontocerebellar hypoplasia type 2D
Xenopus tropicalis, Alliance of Genome Resources disease annotations

A pontocerebellar hypoplasia that is characterized by progressive microcephaly, profound intellectual disability, spasticity and seizure, has material basis in autosomal recessive inheritance of mutation in the SEPSECS gene.

Identifier: DOID:0060270
Synonyms: CEREBELLOCEREBRAL ATROPHY, PROGRESSIVE; PCCA; PCH2D
Parent terms: is a autosomal recessive disease; is a pontocerebellar hypoplasia type 2
Evidence codes: IEA electronic annotation

Associated genes (1):
- sepsecs (Sep (O-phosphoserine) tRNA:Sec (selenocysteine) tRNA synthase): implicated via orthology, IEA based on SEPSECS (Hsa)
